Gene set: SNU869
Species: Homo sapiens
Database: Harmonizome dataset DepMap CRISPR Gene Dependency
Description: cell line derived from biliary_tract (Cancer Cell Line Encyclopedia)
Link: https://depmap.org/portal/cell_line/ACH-000182
Set type: cell line
Association: gene-cell line associations by sensitivity of cell line to gene knockdown
Measurement: relative cell proliferation

Genes (344):
ZNF526, MFAP3, SEC24C, AMER3, ADIPOR1, TNR, TEX264, OR4A16, SOD3, LILRB2, VAC14, KIR3DL3, KRTAP19-4, CYP4B1, ATP2B3, PCDHB3, MALSU1, ZNF257, TESC, KRT18, PET100, GPR27, GDF5, OR9A4, LRRC4C,
IPMK, MUC12, GJD2, C2CD4A, DHRS7B, IL18BP, NDUFAF5, MAP1LC3B2, LHFPL7, CDH5, TLR4, KRTDAP, TMSB15A, SCP2, COL5A3, ADGRL4, RASAL1, UNC45B, EMX2, OR5T3, DYNC1LI2, ODF2, ARHGAP32, BEND6, AGPAT2,
UBL4A, IL18RAP, PIGZ, SYT1, HEATR6, WNK4, APPL1, IFNGR2, ADAMTS18, PRM2, CYGB, ZRANB3, UNKL, CUL4B, LAT2, ADGRE5, OAZ3, COX19, TMEM150C, NXPH4, ABHD5, OR4A5, SYT16, SERPINA12, OSBPL9,
TNFAIP2, AMER2, HCCS, PIP4K2B, GFRA3, PLPP4, VIT, ZNF681, NLGN3, SOWAHB, ACBD4, DES, FAM120B, JUP, CCNF, OTUB2, UBQLN3, NDUFA3, ZYG11A, THAP12, FIG4, OR13C9, ATE1, CCL8, COL5A2,
PLXDC1, CAPN15, MDP1, ANTXR1, DNAAF8, ANP32D, IDI1, CAMK2B, COX16, COX14, MEIS3, PDPR, DMAC2, ELK3, CTNNB1, CDV3, ABCG5, TSC1, MNDA, OR10W1, CASR, PTCHD4, ITPK1, TMEM220, CRYBB2,
TMOD2, HNRNPA3, FAM186A, COQ6, DIPK2B, ABCC11, CELF1, GZMB, RASL10B, SSTR3, OR4D11, SLC25A51, SMPD3, KRT72, PTGDR, SPRING1, WBP4, ZNF841, PET117, NUBPL, CCDC177, CDK15, ATP2B1, CASP7, FASTKD5,
TBC1D24, GRIK4, UBE2Z, SCO2, NDUFS7, LOXL4, TTC5, HAS3, SPA17, CNN1, NARS2, CCL28, MRPL22, WFDC5, GRSF1, DPP7, SPATA31A1, NDUFV2, CYP11A1, DPT, NDUFA10, DIAPH1, PPME1, TOMM70, NAT14,
TSHZ1, SCOC, RGR, RCAN1, SEC22C, HSD17B4, FUBP1, PCDHGA5, TICAM2, NDUFAF7, COX15, TIMMDC1, CEP57L1, LZTS2, SLC7A10, ZC3H4, TMEM158, HOXB13, RRP8, CRLF1, NSUN7, LGI2, PAFAH2, APOA5, CAB39,
TRPC6, ANAPC13, HOXD12, CFAP157, ERAP2, OR10G4, GJB4, RSRC2, EEIG1, CABS1, NPDC1, MED25, SULT1C3, NPHP4, ECSIT, DHRS11, OCA2, GLMN, KRT33B, KDM4B, CAMSAP1, MRPS17, TMEM185B, TMEM187, SMAP2,
STK16, ZFR, PLEKHN1, SLC7A1, NDUFB2, NDUFA1, STAP2, IBA57, NDUFAF4, ANKRD39, GADD45GIP1, EEF1AKMT1, TFB1M, TOR1AIP1, COX18, MAB21L1, LRP4, GJD3, IL21, VPS36, OOSP2, RASGEF1A, YIF1B, COA6, IL17D,
MTERF3, SUN5, ITGB7, SAFB, BHLHE22, OR10G8, SIPA1L3, DCTN1, KCNT1, TGFB1I1, NHLH1, TINAGL1, SERTM1, FH, MIMS1, OR52D1, COX10, NPAS1, LGMN, RBM18, GPR155, SCN9A, FAM117A, OR2T10, HOMER2,
GDF3, MRPL40, FAM114A2, MARCHF6, TRNAU1AP, MED16, FIS1, RAB40B, NDUFAF6, MRM3, WDR83OS, MX1, DLD, ISCA1, BSPH1, RALGAPB, PYY, CPAP, PSTPIP2, NDUFC1, CHD8, HMGCS2, RARRES1, HOXC9, GPR25,
FOXRED1, MLF2, GRM4, TMOD4, RRP36, RNF115, RCE1, TSPAN13, TBX5, EXOG, BBC3, MRPS2, MYH11, OLA1, MRPL20, MYO18B, SLC9A1, TMX1, SLC7A5, ARAP1, DENND2D, POM121, MRPL19, SREBF1, PKN2,
MR1, CPA3, TTLL6, UBB, RS1, IP6K2, PLK3, MRPL54, STXBP3, OR6N2, MRPS30, CYP8B1, IL2, OR2B11, FBXL17, TCF7L2, NDUFAF3, MKNK1, OR6C1
